Atrx (ATRX, chromatin remodeler) (part 2 of 3)
Mus musculus, TFLink, small- and large-scale evidence

Targets, continued:
Gm21738, Gm21836, Gm21969, Gm21974, Gm21981, Gm21992, Gm26566, Gm26620, Gm26920, Gm26938, Gm26965, Gm27021, Gm28036, Gm28043, Gm28044, Gm28047, Gm28539, Gm28557, Gm28778, Gm29394, Gm29427, Gm29609, Gm2a, Gm3336, Gm3604,
Gm3646, Gm37988, Gm42791, Gm42878, Gm42906, Gm43191, Gm43302, Gm43552, Gm43720, Gm44503, Gm4707, Gm4861, Gm4924, Gm49342, Gm49486, Gm5089, Gm5113, Gm527, Gm5444, Gm5447, Gm5464, Gm5475, Gm5627, Gm6899, Gm7008,
Gm7276, Gm8113, Gm8247, Gm973, Gm9776, Gm9881, Gm9903, Gm9936, Gm9949, Gm9955, Gm9958, Gm9978, Gm9996, Gmcl1, Gmds, Gmfb, Gmip, Gmnn, Gmppa, Gmppb, Gmpr, Gmpr2, Gmps, Gna11, Gna12,
Gna13, Gnai1, Gnai2, Gnal, Gnao1, Gnaq, Gnas, Gnat2, Gnaz, Gnb1, Gnb1l, Gnb2, Gne, Gng10, Gng11, Gng12, Gng2, Gng4, Gng7, Gng8, Gnl1, Gnl3, Gnl3l, Gnpat, Gnpda1,
Gnpda2, Gnptab, Gnrh1, Gns, Golga1, Golga2, Golga3, Golga4, Golga5, Golga7, Golgb1, Golim4, Golm1, Golm2, Golph3, Golph3l, Golt1b, Gon4l, Gopc, Gorab, Gorasp1, Gorasp2, Gosr1, Got1, Got2,
Gp5, Gpaa1, Gpalpp1, Gpam, Gpank1, Gpat4, Gpatch1, Gpatch11, Gpatch2, Gpatch2l, Gpatch3, Gpatch4, Gpatch8, Gpbp1, Gpc1, Gpc2, Gpc4, Gpc5, Gpc6, Gpcpd1, Gpd1, Gpd1l, Gpd2, Gper1, Gphn,
Gpi1, Gpkow, Gpld1, Gpm6a, Gpm6b, Gpn1, Gpn3, Gpr107, Gpr108, Gpr137b, Gpr137c, Gpr146, Gpr149, Gpr157, Gpr158, Gpr15lg, Gpr160, Gpr173, Gpr176, Gpr179, Gpr180, Gpr19, Gpr39, Gpr4, Gpr45,
Gpr62, Gpr63, Gpr84, Gpr85, Gpr88, Gprc5b, Gprc5c, Gprin3, Gps2, Gpsm1, Gpt2, Gpx1, Gpx4, Gpx8, Gramd1b, Gramd2b, Gramd4, Grb10, Grb14, Grb2, Grcc10, Grhl1, Grhpr, Gria2, Grid2ip,
Grifin, Grik2, Grik4, Grin3a, Grin3b, Grina, Grip1, Grk2, Grk3, Grk4, Grk6, Grm1, Grm2, Grm3, Grm4, Grm8, Grn, Grpel1, Grpel2, Grsf1, Grwd1, Gsdma, Gsdme, Gse1, Gsk3a,
Gsn, Gspt1, Gsr, Gss, Gsta2, Gsta4, Gstcd, Gstm1, Gstm2, Gstm5, Gstm7, Gsto1, Gsto2, Gstp2, Gstt2, Gsx1, Gtf2b, Gtf2e1, Gtf2e2, Gtf2f1, Gtf2f2, Gtf2h1, Gtf2h2, Gtf2h3, Gtf2h4,
Gtf2h5, Gtf2i, Gtf2ird1, Gtf2ird2, Gtf3a, Gtf3c1, Gtf3c2, Gtf3c3, Gtf3c4, Gtf3c5, Gtf3c6, Gtpbp1, Gtpbp10, Gtpbp2, Gtpbp3, Gtpbp6, Gtse1, Gtsf1, Guca2b, Gucd1, Gucy1a2, Gucy1b1, Guf1, Guk1, Gulp1,
Gusb, Gxylt1, Gyg1, Gypc, Gys1, Gzmk, H13, H1f1, H1f3, H1f8, H2-DMa, H2-K1, H2-T10, H2-T22, H2-T24, H2ac11, H2ac12, H2ac13, H2ac15, H2ac18, H2ac20, H2ac21, H2ac22, H2ac23, H2ac25,
H2ac4, H2ac6, H2ac7, H2ac8, H2ax, H2az1, H2az2, H2bc12, H2bc18, H2bc21, H2bc22, H2bc27, H2bc3, H2bc4, H2bc7, H2bc9, H3-3a, H3c1, H3c2, H4c1, H60b, Habp2, Hacd1, Hacd3, Hace1,
Hacl1, Hacl2, Hadh, Hadha, Hadhb, Hagh, Hal, Hap1, Hapln2, Hars1, Hars2, Has1, Has2, Haspin, Hat1, Haus1, Haus2, Haus3, Haus4, Haus5, Haus6, Haus8, Hax1, Hbb-bs, Hbegf,
Hbp1, Hbq1a, Hbq1b, Hbs1l, Hcar1, Hcfc1r1, Hcfc2, Hcn1, Hcn2, Hcn3, Hcn4, Hcrtr1, Hdac1, Hdac10, Hdac11, Hdac4, Hdac5, Hdac6, Hdac7, Hdac9, Hddc3, Hdgf, Hdgfl2, Hdhd2, Hdhd3,
Hdhd5, Hdlbp, Heatr1, Heatr3, Heatr5a, Heatr5b, Heatr6, Hebp1, Heca, Hectd2, Hectd3, Hectd4, Heg1, Hells, Helq, Helz, Hemk1, Hemk2, Hepacam2, Herc3, Herc4, Herc6, Herpud1, Herpud2, Hes1,
Hes2, Hes3, Hes5, Hes6, Hexb, Hexd, Hexim1, Hexim2, Hey2, Hgfac, Hgsnat, Hhat, Hhatl, Hhex, Hibadh, Hibch, Hic1, Hic2, Hid1, Hif1a, Hif1an, Hif3a, Higd2a, Hikeshi, Hilpda,
Hinfp, Hint3, Hip1, Hip1r, Hipk2, Hipk3, Hipk4, Hira, Hirip3, Hist1h2ap, Hivep1, Hivep2, Hivep3, Hjurp, Hk1, Hk2, Hlcs, Hlf, Hltf, Hlx, Hmbox1, Hmbs, Hmces, Hmcn2, Hmg20a,
Hmg20b, Hmga1, Hmga2, Hmgb1, Hmgb2, Hmgcl, Hmgcs1, Hmgn1, Hmgn2, Hmgn3, Hmgn5, Hmgxb3, Hmmr, Hmox1, Hmox2, Hnrnpa0, Hnrnpa1, Hnrnpa2b1, Hnrnpa3, Hnrnpab, Hnrnpc, Hnrnpd, Hnrnpdl, Hnrnpf, Hnrnph1,
Hnrnph2, Hnrnph3, Hnrnpk, Hnrnpl, Hnrnpll, Hnrnpr, Hnrnpu, Hnrnpul1, Hnrnpul2, Hoga1, Homer1, Homer3, Hook1, Hook2, Hook3, Hopx, Hoxa1, Hoxa10, Hoxa2, Hoxa3, Hoxa4, Hoxa7, Hoxa9, Hoxb4, Hoxb5,
Hoxb9, Hoxc13, Hoxc5, Hoxd8, Hp1bp3, Hpca, Hpcal1, Hpcal4, Hpf1, Hpgd, Hps1, Hps3, Hps4, Hps5, Hps6, Hras, Hrh1, Hrh3, Hrk, Hrob, Hs1bp3, Hs2st1, Hs3st1, Hs3st2, Hs3st3b1,
Hs6st1, Hs6st3, Hsbp1, Hscb, Hsd11b1, Hsd17b11, Hsd17b14, Hsd17b7, Hsd17b8, Hsd3b3, Hsd3b7, Hsdl2, Hsf2, Hsf2bp, Hsf4, Hsp90aa1, Hsp90ab1, Hsp90b1, Hspa13, Hspa14, Hspa1a, Hspa1b, Hspa1l, Hspa4, Hspa5,
Hspa8, Hspa9, Hspb2, Hspb3, Hspb6, Hspb7, Hspbap1, Hspbp1, Hspd1, Hspe1, Hspg2, Hsph1, Htatsf1, Htr1a, Htr3a, Htr5a, Htr7, Htra2, Htra3, Hus1, Huwe1, Hyal1, Hyal2, Hyal3, Hycc1,
Hycc2, Hydin, Hykk, Hyls1, Hypk, Iah1, Iars1, Iba57, Ibtk, Ica1, Icam5, Ice1, Icmt, Icosl, Id1, Id2, Id3, Id4, Idh1, Idh3b, Idh3g, Idnk, Ido2, Idua, Ier2,
Ier3, Ier3ip1, Ier5l, Iffo1, Ifi202b, Ifi203, Ifi205, Ifi207, Ifi35, Ifi44l, Ifi47, Ifih1, Ifit1bl1, Ifit2, Ifit3b, Ifna13, Ifnar1, Ifnar2, Ifnb1, Ifngr1, Ifngr2, Ifrd1, Ifrd2, Ift140, Ift172,
Ift20, Ift22, Ift25, Ift27, Ift38, Ift43, Ift46, Ift52, Ift54, Ift56, Ift57, Ift70b, Ift74, Ift80, Iftap, Igbp1, Igbp1b, Igdcc4, Igf1, Igf2bp1, Igf2bp2, Igf2bp3, Igf2r, Igfbp2, Igfbp3,
Igfbp4, Igfbp5, Igfbp7, Ighmbp2, Ighv1-67, Igkv14-130, Iglon5, Igsf10, Igsf11, Igsf3, Igsf6, Igsf8, Igsf9, Igsf9b, Igtp, Ik, Ikbip, Ikbke, Ikbkg, Ikzf2, Ikzf4, Ikzf5, Il10rb, Il11ra1, Il12a,
Il12b, Il13ra2, Il17d, Il17ra, Il1f9, Il1r1, Il1r2, Il1rl1, Il1rl2, Il2, Il20ra, Il20rb, Il25, Il33, Il3ra, Il4i1, Il4ra, Il6, Il6ra, Il6st, Il7, Ildr2, Ilf2, Ilf3, Ilk,
Ilrun, Immp1l, Immp2l, Immt, Imp4, Impa1, Impa2, Impact, Impdh1, Impg2, Inafm2, Inava, Incenp, Ing1, Ing2, Ing3, Ing4, Ing5, Inhbb, Inhca, Inip, Inka1, Inka2, Ino80, Ino80b,
Ino80c, Ino80e, Inpp1, Inpp4a, Inpp4b, Inpp5a, Inpp5f, Inpp5k, Inppl1, Insig1, Insig2, Insl6, Insr, Insyn1, Ints1, Ints10, Ints12, Ints14, Ints2, Ints4, Ints5, Ints6, Ints6l, Ints7, Ints8,
Ints9, Intu, Invs, Ip6k1, Ip6k2, Ipcef1, Ipmk, Ipo11, Ipo13, Ipo4, Ipo5, Ipo8, Ipo9, Ippk, Iqank1, Iqcc, Iqce, Iqcg, Iqch, Iqck, Iqgap1, Iqgap2, Iqsec1, Iqsec2, Irag1,
Irag2, Irak1, Irak1bp1, Irak2, Irak3, Irak4, Irf1, Irf2, Irf2bp2, Irf5, Irf8, Irf9, Irgm1, Irgm2, Irgq, Irs1, Irx1, Irx2, Irx3, Irx6, Isca1, Isca2, Iscu, Isg20, Isl1,
Isl2, Islr, Islr2, Isoc1, Isoc2a, Ist1, Isy1, Isyna1, Itch, Itga1, Itga10, Itga2b, Itga4, Itga6, Itga8, Itga9, Itgax, Itgb1, Itgb1bp1, Itgb3, Itgb3bp, Itgb5, Itgb6, Itgb8, Itgbl1,
Itih1, Itih2, Itln1, Itm2b, Itpa, Itpk1, Itpkb, Itpr2, Itpr3, Itprid2, Itprip, Itpripl1, Itpripl2, Itsn1, Itsn2, Ivd, Ivns1abp, Izumo1, Izumo1r, Jade1, Jade2, Jade3, Jag1, Jagn1, Jak1,
Jak2, Jak3, Jakmip2, Jam2, Jam3, Jarid2, Jazf1, Jdp2, Jkamp, Jmjd1c, Jmjd4, Jmjd6, Jmy, Josd1, Josd2, Jpt1, Jpt2, Jtb, Jun, Junb, Jup, Kalrn, Kank1, Kank2, Kansl1,
Kansl2, Kansl3, Kars1, Kash5, Kat14, Kat2b, Kat5, Kat6b, Kat7, Kat8, Katna1, Katnal1, Katnal2, Katnb1, Katnbl1, Kazald1, Kazn, Kbtbd11, Kbtbd4, Kbtbd6, Kbtbd7, Kbtbd8, Kcna3, Kcnab1, Kcnab2,
Kcnab3, Kcnb1, Kcnc1, Kcnc3, Kcnd1, Kcnd2, Kcng1, Kcnh1, Kcnh2, Kcnh4, Kcnh6, Kcnip2, Kcnip3, Kcnj11, Kcnj13, Kcnj15, Kcnj16, Kcnj4, Kcnj8, Kcnk10, Kcnk12, Kcnk18, Kcnk2, Kcnmb4, Kcnn2,
Kcnn3, Kcnn4, Kcnq3, Kcns2, Kcp, Kctd10, Kctd11, Kctd12, Kctd13, Kctd15, Kctd17, Kctd18, Kctd19, Kctd20, Kctd21, Kctd3, Kctd5, Kctd6, Kctd7, Kctd8, Kctd9, Kdelr1, Kdelr2, Kdg4, Kdm1a,
Kdm1b, Kdm2b, Kdm3a, Kdm3b, Kdm4a, Kdm4b, Kdm4c, Kdm4d, Kdm5a, Kdm5b, Kdm5d, Kdm6a, Kdm8, Kdr, Kdsr, Keap1, Kel, Khdrbs1, Khk, Khnyn, Khsrp, Kiaa0100, Kiaa0895, Kiaa1522, Kidins220,
Kif11, Kif13a, Kif14, Kif15, Kif16b, Kif17, Kif18b, Kif1b, Kif20a, Kif20b, Kif21a, Kif21b, Kif23, Kif24, Kif26a, Kif26b, Kif2a, Kif2b, Kif2c, Kif3a, Kif3b, Kif5b, Kif5c, Kif6, Kif9,
Kifap3, Kifc1, Kifc2, Kifc5b, Kin, Kirrel1, Kirrel2, Kirrel3, Kiss1r, Kit, Kitl, Kiz, Kl, Klc1, Klc2, Klc3, Klc4, Klf10, Klf11, Klf13, Klf14, Klf16, Klf2, Klf3, Klf4,
Klf7, Klf9, Klhdc1, Klhdc10, Klhdc2, Klhdc4, Klhdc8b, Klhdc9, Klhl10, Klhl11, Klhl12, Klhl13, Klhl15, Klhl17, Klhl18, Klhl20, Klhl22, Klhl24, Klhl25, Klhl26, Klhl28, Klhl29, Klhl3, Klhl32, Klhl35,
Klhl36, Klhl42, Klhl7, Klra2, Klre1, Klrg2, Kmt2a, Kmt2b, Kmt2e, Kmt5a, Kmt5b, Kmt5c, Kng2, Knl1, Knop1, Knstrn, Kntc1, Kpna1, Kpna2, Kpna4, Kpna7, Kpnb1, Kprp, Kptn, Kras,
Krcc1, Kremen1, Kri1, Krit1, Krr1, Krt13, Krt14, Krt23, Krt7, Krt80, Krt83, Krtap1-5, Krtap10-25, Krtap2-22, Krtap28-13, Krtap4-16, Krtap4-25, Krtcap2, Ksr1, Ktn1, Kxd1, Ky, Kyat1, Kyat3, L2hgdh,
L3hypdh, L3mbtl2, L3mbtl3, Lacc1, Lactb, Lactb2, Lad1, Lama1, Lamb2, Lamc1, Lamc2, Lamc3, Lamp1, Lamtor1, Lamtor4, Lamtor5, Lancl1, Lancl2, Lao1, Lap3, Laptm4a, Large1, Larp1, Larp1b, Larp7,
Lars1, Lars2, Las1l, Lasp1, Lat2, Lats1, Lats2, Layn, Lbh, Lbr, Lca5l, Lck, Lclat1, Lcmt2, Lcn5, Lcorl, Lctl, Ldb1, Ldb2, Ldha, Ldhb, Ldlrad2, Ldlrad4, Lef1, Lekr1,
Lemd1, Lemd2, Leng8, Leng9, Leo1, Leprot, Letm2, Lfng, Lgals2, Lgals3, Lgals3bp, Lgals7, Lgals8, Lgals9, Lgalsl, Lgi2, Lgi4, Lgmn, Lgr5, Lgr6, Lhfpl2, Lhfpl3, Lhfpl5, Lhfpl7, Lhpp,
Lhx1, Lhx2, Lhx3, Lhx4, Lhx6, Lias, Lif, Lifr, Lig1, Lig4, Lima1, Limch1, Limd2, Lime1, Limk1, Limk2, Lims1, Lin28b, Lin54, Lin7b, Lin7c, Lingo1, Lipe, Lipg, Liph,
Lipn, Lipt1, Lipt2, Litaf, Lix1, Llgl1, Llgl2, Llph, Lman1, Lman2, Lman2l, Lmbr1, Lmbr1l, Lmbrd1, Lmbrd2, Lmcd1, Lmf1, Lmf2, Lmln, Lmna, Lmnb1, Lmo1, Lmo3, Lmo4, Lmo7,
Lmtk2, Lmtk3, Lnpep, Lnpk, Lnx1, Lnx2, Lonp1, Lonrf1, Lox, Loxhd1, Loxl3, Lpar1, Lpar2, Lpar5, Lpar6, Lpcat1, Lpcat3, Lpcat4, Lpgat1, Lpin1, Lpin2, Lpin3, Lpp, Lratd1, Lratd2,
Lrba, Lrch1, Lrch3, Lrch4, Lrfn1, Lrfn3, Lrfn4, Lrg1, Lrguk, Lrif1, Lrig1, Lrig2, Lrig3, Lrmda, Lrp1, Lrp10, Lrp11, Lrp12, Lrp3, Lrp4, Lrp8, Lrpap1, Lrpprc, Lrr1, Lrrc1,
Lrrc10b, Lrrc14, Lrrc14b, Lrrc17, Lrrc2, Lrrc20, Lrrc24, Lrrc27, Lrrc28, Lrrc3, Lrrc32, Lrrc36, Lrrc38, Lrrc39, Lrrc3c, Lrrc40, Lrrc41, Lrrc42, Lrrc45, Lrrc46, Lrrc47, Lrrc49, Lrrc4b, Lrrc52, Lrrc56,
Lrrc57, Lrrc59, Lrrc66, Lrrc73, Lrrc74b, Lrrc75a, Lrrc75b, Lrrc78, Lrrc8a, Lrrc8b, Lrrc8c, Lrrc8d, Lrrcc1, Lrrfip1, Lrrfip2, Lrriq1, Lrriq3, Lrrk1, Lrrk2, Lrrn4cl, Lrrtm3, Lrrtm4, Lrsam1, Lrtm2, Lrwd1,
Lsamp, Lsg1, Lsm1, Lsm11, Lsm14b, Lsm2, Lsm3, Lsm4, Lsm8, Lsp1, Lsr, Lss, Lta4h, Ltbp1, Ltbp2, Ltbp4, Ltbr, Ltn1, LTO1, Ltv1, Luc7l, Lum, Lurap1, Luzp1, Ly6a,
Ly6e, Ly75, Ly9, Ly96, Lyar, Lyn, Lypd1, Lypd6, Lypla1, Lypla2, Lyplal1, Lyrm1, Lyrm4, Lyrm7, Lyrm9, Lyset, Lysmd1, Lysmd2, Lysmd3, Lyst, Lyzl4, Lyzl6, Lztfl1, Lztr1, Lzts1,
Lzts2, Lzts3, M1ap, M6pr, Mab21l4, Macf1, Macir, Maco1, Macroh2a1, Macroh2a2, Mad1l1, Mad2l1, Mad2l1bp, Madcam1, Madd, Maea, Maf, Maf1, Mafa, Mafb, Maff, Mafg, Mafk, Mageb3, Maged2,
Mageh1, Magi1, Magi2, Magi3, Magoh, Magohb, Malsu1, Malt1, Mamdc4, Maml1, Maml2, Maml3, Mamld1, Man1a, Man1a2, Man1b1, Man1c1, Man2a1, Man2b2, Man2c1, Manba, Manbal, Manea, Maneal, Manf,
Mansc1, Maoa, Map1b, Map1lc3a, Map1lc3b, Map1s, Map2, Map2k1, Map2k3, Map2k4, Map2k5, Map2k6, Map2k7, Map3k1, Map3k10, Map3k11, Map3k12, Map3k14, Map3k15, Map3k2, Map3k20, Map3k4, Map3k6, Map3k7cl, Map3k8,
Map3k9, Map4, Map4k2, Map4k3, Map4k4, Map4k5, Map6, Map7, Map7d2, Map9, Mapda, Mapk1, Mapk10, Mapk11, Mapk14, Mapk1ip1, Mapk1ip1l, Mapk3, Mapk6, Mapk7, Mapk8, Mapk8ip1, Mapk8ip2, Mapk8ip3, Mapk9,
Mapkap1, Mapkapk2, Mapkapk3, Mapkapk5, Mapkbp1, Mapre1, Mapre2, Mapre3, Mapt, Marchf10, Marchf2, Marchf3, Marchf4, Marchf5, Marchf8, Marchf9, Marcks, Marf1, Mark1, Mark3, Mars1, Mars2, Marveld1, Marveld3, Mas1,
Maskbp3, Mast1, Mast2, Mast3, Mast4, Mastl, Mat2a, Mat2b, Matcap1, Matr3, Mau2, Mavs, Mbd2, Mbd4, Mbd5, Mbd6, Mbip, Mblac1, Mblac2, Mbnl1, Mboat2, Mboat7, Mbtd1, Mbtps1, Mc1r,
Mc5r, Mcam, Mcat, Mcc, Mccc1, Mccc2, Mcee, Mcf2l, Mcfd2, Mchr1, Mcl1, Mcm10, Mcm3, Mcm3ap, Mcm4, Mcm7, Mcm9, Mcoln1, Mcph1, Mcpt8, Mcrip1, Mcrip2, Mcrs1, Mctp1, Mcts1,
Mcu, Mcub, Mdc1, Mdfic, Mdga1, Mdga2, Mdh1b, Mdm2, Mdm4, Mdn1, Mdp1, Me2, Me3, Meak7, Mecom, Mecr, Med1, Med10, Med11, Med12l, Med13, Med13l, Med15, Med16, Med17,
Med18, Med19, Med20, Med21, Med24, Med25, Med26, Med27, Med28, Med29, Med31, Med4, Med6, Med8, Med9, Mef2a, Mef2b, Mef2c, Megf10, Megf8, Mei1, Mei4, Meig1, Meikin, Meiob,
Meiosin, Meis1, Meis2, Meis3, Melk, Meltf, Memo1, Men1, Mepce, Mesd, Mest, Metap1, Metap1d, Metap2, Metrnl, Mettl1, Mettl13, Mettl16, Mettl17, Mettl18, Mettl2, Mettl21a, Mettl23, Mettl24, Mettl25,
Mettl25b, Mettl26, Mettl27, Mettl28, Mettl3, Mettl4, Mettl5, Mettl6, Mettl9, Mex3b, Mex3c, Mex3d, Mfap1a, Mfap1b, Mfap3, Mfap3l, Mff, Mfge8, Mfhas1, Mfn1, Mfng, Mfsd1, Mfsd11, Mfsd12, Mfsd2a,
Mfsd2b, Mfsd6l, Mga, Mgarp, Mgat1, Mgat3, Mgat4a, Mgat4b, Mgat5, Mgat5b, Mgll, Mgmt, Mgp, Mgrn1, Mgst1, Mgst2, Mgst3, Mia2, Mia3, Mib1, Mib2, Mical1, Mical3, Micall1, Micall2,
Micos13, Micu1, Micu2, Micu3, Mid1, Mid1ip1, Mideas, Midn, Mief1, Mief2, Mien1, Mier1, Mier2, Mier3, Mif, Mif4gd, Miga2, Milr1, Mims1, Mindy1, Mindy2, Mindy3, Mink1, Mios, Mipep,
Mis12, Mis18a, Mis18bp1, Misfa, Mitd1, Mitf, Mix23, Mkks, Mkln1, Mknk1, Mknk2, Mkrn1, Mkrn2, Mkrn3, Mks1, Mkx, Mlc1, Mlec, Mlf1, Mlf2, Mlh1, Mlkl, Mllt1, Mllt10, Mllt11,
Mllt3, Mllt6, Mlst8, Mlxip, Mlxipl, Mlycd, Mmaa, Mmab, Mmachc, Mmadhc, Mmd, Mmd2, Mme, Mmgt1, Mmgt2, Mmp13, Mmp16, Mmp17, Mmp19, Mmp2, Mmp23, Mmp8, Mmp9, Mms22l, Mmut,
Mn1, Mnat1, Mnd1, Mndal, Mns1, Mnt, Moap1, Mob1a, Mob1b, Mob2, Mob3b, Mob3c, Mob4, Mobp, Mocos, Mocs1, Mocs2, Mocs3, Mogat1, Mogs, Mon1a, Mon1b, Mon2, Morc2a, Morc3,
Morf4l2, Morn2, Morn4, Morn5, Mospd1, Mospd2, Mospd3, Mov10, Moxd1, Mpc1, Mpc2, Mpdu1, Mpg, Mphosph10, Mphosph6, Mphosph9, Mplkip, Mpnd, Mpp2, Mpp4, Mpp7, Mpped1, Mpped2, Mpst, Mpv17,
Mpv17l, Mpv17l2, Mpz, Mpzl2, Mpzl3, Mras, Mrc2, Mre11a, Mreg, Mrfap1, Mrgbp, Mrgpra2a, Mrgpra2b, Mrgpre, Mrgprf, Mri1, Mrm2, Mrm3, Mrnip, Mro, Mroh1, Mroh5, Mrpl1, Mrpl10, Mrpl11,
Mrpl12, Mrpl13, Mrpl14, Mrpl15, Mrpl16, Mrpl17, Mrpl18, Mrpl19, Mrpl2, Mrpl20, Mrpl21, Mrpl22, Mrpl24, Mrpl27, Mrpl28, Mrpl3, Mrpl30, Mrpl32, Mrpl33, Mrpl34, Mrpl35, Mrpl37, Mrpl38, Mrpl39, Mrpl4,
Mrpl40, Mrpl41, Mrpl42, Mrpl43, Mrpl44, Mrpl45, Mrpl46, Mrpl48, Mrpl50, Mrpl51, Mrpl52, Mrpl54, Mrpl55, Mrpl57, Mrpl58, Mrpl9, Mrps10, Mrps11, Mrps12, Mrps14, Mrps15, Mrps17, Mrps18a, Mrps18b, Mrps18c,
Mrps2, Mrps21, Mrps24, Mrps25, Mrps26, Mrps27, Mrps28, Mrps30, Mrps31, Mrps33, Mrps34, Mrps35, Mrps6, Mrps9, Mrrf, Mrs2, Mrtfb, Mrto4, Msantd1, Msantd2, Msantd3, Msh2, Msh3, Msh4, Msh5,
Msh6, Msi1, Msi2, Msl2, Msl3, Msl3l2, Msmb, Msmo1, Msn, Msrb3, Mst1, Mt-Cyb, Mt1, Mt2, Mt3, Mt4, Mta1, Mta2, Mta3, Mtap, Mtarc2, Mtbp, Mtch1, Mtch2, Mtcl1,
Mtcl2, Mtdh, Mterf1a, Mterf1b, Mterf2, Mterf3, Mterf4, Mtf1, Mtf2, Mtfmt, Mtfr1, Mtfr2, Mtg1, Mtg2, Mthfd1l, Mthfd2, Mthfd2l, Mthfr, Mthfsd, Mthfsl, Mtif2, Mtif3, Mtln, Mtm1, Mtmr1,
Mtmr10, Mtmr11, Mtmr14, Mtmr2, Mtmr3, Mtmr4, Mtmr6, Mtnap1, Mtnd1, Mtnd2, Mtnd3, Mtnd4, Mtnd4l, Mtnd5, Mtnd6, Mtnr1a, Mto1, Mtor, Mtpap, Mtpn, Mtres1, Mtrex, Mtrf1l, Mtrr, Mtss1,
Mtss2, Mttp, Mturn, Mtus1, Mtus2, Mtx1, Mtx2, Mtx3, Muc1, Muc17, Mul1, Mup5, Mus81, Mustn1, Mvb12a, Mvb12b, Mvd, Mvk, Mx1, Mx2, Mxd1, Mxd3, Mxd4, Mxi1, Mxra7,
Myadm, Myb, Mybbp1a, Mybl2, Mybpc2, Mybphl, Myc, Mycbp2, Mycl, Mycn, Myd88, Mydgf, Myef2, Myg1, Myh10, Myh14, Myh9, Myl12b, Myl2, Myl3, Myl4, Myl6b, Mylip, Mylk, Mylk3,
Mynn, Myo10, Myo18a, Myo1c, Myo1d, Myo1e, Myo1h, Myo5a, Myo5b, Myo6, Myo7a, Myo9a, Myo9b, Myorg, Mypop, Myrf, Myrip, Myt1, Myzap, Mzf1, Mzt2, N4bp2, N4bp2l1, N4bp2l2, Naa12,
Naa15, Naa16, Naa25, Naa30, Naa35, Naa38, Naa50, Naa60, Naa80, Naaa, Nab1, Nab2, Nabp1, Nabp2, Naca, Nacc1, Nacc2, Nadk2, Nadsyn1, Nae1, Naf1, Naga, Nagk, Nagpa, Nampt,
Nanp, Nans, Nap1l1, Nap1l2, Nap1l4, Nap1l5, Napa, Napb, Napepld, Napg, Narf, Nars1, Nars2, Nasp, Nat10, Nat2, Nat3, Nat8f1, Nat9, Natd1, Nav1, Nav2, Naxd, Naxe, Nbas,
Nbea, Nbeal2, Nbl1, Nbn, Nbr1, Ncald, Ncam1, Ncam2, Ncapd2, Ncapg, Ncapg2, Ncaph, Ncaph2, Ncbp2, Ncbp2as2, Ncbp3, Ncdn, Nceh1, Ncf1, Nck1, Nck2, Nckap1, Nckap5, Nckap5l, Nckipsd,
Ncln, Ncmap, Ncoa1, Ncoa2, Ncoa4, Ncoa5, Ncoa6, Ncoa7, Ncor2, Ncstn, Ndc1, Ndc80, Nde1, Ndel1, Ndfip1, Ndnf, Ndor1, Ndrg1, Ndrg2, Ndrg3, Ndrg4, Ndufa1, Ndufa10, Ndufa11, Ndufa12,
Ndufa13, Ndufa2, Ndufa3, Ndufa5, Ndufa6, Ndufa7, Ndufa8, Ndufa9, Ndufab1, Ndufaf1, Ndufaf2, Ndufaf4, Ndufaf5, Ndufaf6, Ndufaf7, Ndufaf8, Ndufb10, Ndufb11, Ndufb2, Ndufb3, Ndufb4, Ndufb6, Ndufb7, Ndufb8, Ndufb9,
Ndufc1, Ndufc2, Ndufs1, Ndufs2, Ndufs3, Ndufs4, Ndufs5, Ndufs6, Ndufs7, Ndufv1, Ndufv2, Ndufv3, Necab2, Necap1, Necap2, Nectin1, Nectin2, Nectin3, Nedd1, Nedd4, Nedd8, Nedd9, Negr1, Neil1, Neil3,
Nek1, Nek11, Nek2, Nek4, Nek6, Nek7, Nek8, Nek9, Nelfa, Nelfb, Nelfcd, Nelfe, Nell2, Nemf, Nemp1, Nemp2, Nes, Net1, Neto1, Neu1, Neurl2, Neurl3, Neurl4, Neurod1, Neurod4,
Nexn, Nf1, Nf2, Nfasc, Nfat5, Nfatc2, Nfatc2ip, Nfatc3, Nfe2l1, Nfe2l2, Nfe2l3, Nfia, Nfib, Nfic, Nfil3, Nfix, Nfkb2, Nfkbie, Nfkbil1, Nfkbiz, Nfs1, Nfu1, Nfxl1, Nfya, Nfyb,
Nfyc, Ngdn, Ngef, Ngly1, Ngrn, Nherf1, Nhlrc1, Nhlrc2, Nhlrc3, Nhp2, Nhs, Nhsl1, Niban2, Nicn1, Nicol1, Nid2, Nif3l1, Nifk, Ninj1, Ninj2, Ninl, Nip7, Nipa2, Nipal1, Nipal3,
Nipbl, Nipsnap1, Nipsnap2, Nipsnap3a, Nipsnap3b, Nisch, Nit1, Nkain1, Nkain2, Nkap, Nkapd1, Nkapl, Nkd1, Nkd2, Nkiras1, Nkiras2, Nktr, Nkx6-1, Nle1, Nlgn1, Nlgn2, Nlgn3, Nlk, Nln, Nlrx1,
Nmbr, Nmd3, Nme1, Nme5, Nme6, Nme7, Nmi, Nmnat2, Nmnat3, Nmral1, Nmrk1, Nmrk2, Nmt1, Nmu, Nnat, Nnt, Noa1, Noazfp, Nob1, Noc2l, Noc3l, Noc4l, Nod1, Nod2, Nog,
Nol10, Nol11, Nol4, Nol4l, Nol6, Nol7, Nol9, Nolc1, Nom1, Nomo1, Nop10, Nop14, Nop16, Nop53, Nop56, Nop9, Nopchap1, Nos1ap, Nosip, Notch1, Notch3, Notch4, Notum, Nova1, Nova2,
Noxo1, Npas2, Npb, Npc1, Npc2, Npcd, Npdc1, Npepl1, Nphp1, Nphp3, Nphp4, Nphs1, Nploc4, Npm1, Npm3, Npnt, Nppb, Npr1, Nprl2, Nprl3, Nptx1, Nptxr, Npy1r, Nqo1, Nqo2,
Nr1d1, Nr1h2, Nr2c1, Nr2c2, Nr2f1, Nr2f2, Nr2f6, Nr3c2, Nr4a1, Nr4a2, Nr4a3, Nr5a1, Nr5a2, Nradd, Nras, Nrbf2, Nrcam, Nrde2, Nrep, Nrg2, Nrip1, Nrip2, Nrip3, Nrm, Nrn1,
Nrp1, Nrp2, Nrtn, Nrxn1, Nrxn2, Nrxn3, Nsa2, Nsd1, Nsd3, Nsfl1c, Nsg1, Nsg2, Nsl1, Nsmce1, Nsmce2, Nsmce3, Nsmce4a, Nsmf, Nsrp1, Nsun2, Nsun3, Nsun4, Nsun5, Nsun6, Nsun7,
Nt5c, Nt5c1a, Nt5c2, Nt5c3, Nt5c3b, Nt5dc1, Nt5dc3, Nt5e, Nt5m, Ntan1, Ntaq1, Nthl1, Ntm, Ntn1, Ntn3, Ntpcr, Ntrk2, Nuak1, Nuak2, Nub1, Nubp1, Nubp2, Nubpl, Nucb1, Nucb2,
Nucks1, Nucleolin, Nudcd1, Nudcd2, Nudt1, Nudt13, Nudt17, Nudt18, Nudt19, Nudt2, Nudt21, Nudt4, Nudt5, Nudt6, Nudt7, Nudt8, Nudt9, Nuf2, Nufip1, Nufip2, Nuggc, Numb, Numbl, Nup107, Nup133,
Nup153, Nup155, Nup205, Nup210, Nup214, Nup35, Nup37, Nup42, Nup43, Nup50, Nup54, Nup58, Nup85, Nup88, Nup93, Nupr1, Nus1, Nusap1, Nutf2, Nvl, Nwd1, Nxf1, Nxn, Nxpe5, Nxph1,
Nxt2, Nyap1, Nyap2, Nynrin, Oacyl, Oard1, Oas1c, Oas3, Oasl1, Oasl2, Oaz1, Oaz2, Obi1, Obsl1, Ocel1, Ociad1, Ociad2, Ocrl, Odad1, Odad3, Odad4, Odf2, Odr4, Ogdh, Ogdhl,
Ogfod1, Ogfod2, Ogfr, Ogfrl1, Ogg1, Ogn, Ogt, Oip5, Oit3, Ola1, Olfm1, Olfm2, Olfml2b, Olfml3, Olig2, Olr1, Oma1, Omp, Onecut1, Onecut2, Opa1, Opa3, Oplah, Opn1sw, Oprl1,
Oprm1, Optc, Optn, Or10ad1, Or10ak8, Or11m3, Or2y11, Or4d1, Or6c2b, Or8c16, Or9s13, Orai1, Orai2, Orai3, Orc1, Orc2, Orc3, Orc4, Orc5, Orm1, Orm2, Ormdl1, Ormdl2, Ormdl3, Os9,
Osbp, Osbp2, Osbpl10, Osbpl1a, Osbpl2, Osbpl3, Osbpl5, Osbpl6, Osbpl7, Osbpl8, Osbpl9, Oscar, Oscp1, Oser1, Osgepl1, Osgin2, Osmr, Osr2, Ost4, Ostc, Ostf1, Ostm1, Otop2, Otos, Otub1,
Otub2, Otud1, Otud3, Otud4, Otud5, Otud6b, Otud7b, Otulin, Otulinl, Otx1, Ovca2, Oxa1l, Oxct1, Oxnad1, Oxr1, Oxsm, Oxsr1, P2rx3, P2rx4, P2rx6, P2rx7, P2ry6, P3h1, P3h4, P4ha1,
P4ha2, P4hb, Pa2g4, Pabir1, Pabpc1, Pabpc4, Pabpc4l, Pabpc5, Pabpn1, Pacrg, Pacrgl, Pacs2, Pacsin1, Pacsin2, Padi2, Paf1, Pafah1b1, Pafah1b2, Pafah1b3, Pafah2, Pag1, Pagr1b, Paics, Paip1, Paip2,
Paip2b, Pak1, Pak1ip1, Pak2, Pak3, Pak4, Pak5, Pakap, Palb2, Pald1, Palld, Palm, Pals1, Pals2, Pam, Pam16, Pan2, Pan3, Pank1, Pank3, Pank4, Panx1, Paox, Papola, Papolg,
Pappa2, Paqr3, Paqr4, Pard3, Pard6a, Pard6b, Pard6g, Park7, Parl, Parm1, Parn, Parp11, Parp12, Parp2, Parp3, Parpbp, Pars2, Parva, Pask, Pate1, Pate2, Patj, Patl1, Patl2, Patz1,
Pawr, Pax5, Pax6, Pax9, Paxbp1, Paxip1, Pbk, Pbld1, Pbld2, Pbrm1, Pbx2, Pbx3, Pbx4, Pcbd1, Pcbd2, Pcbp2, Pcbp3, Pcbp4, Pcca, Pcdh1, Pcdh11x, Pcdh12, Pcdh17, Pcdh18, Pcdh19,
Pcdh7, Pcdh8, Pcdh9, Pcdha3, Pcdhac1, Pcdhac2, Pcdhb10, Pcdhb11, Pcdhb13, Pcdhb18, Pcdhb22, Pcdhb3, Pcdhb4, Pcdhb6, Pcdhb8, Pcdhb9, Pcdhga1, Pcdhga10, Pcdhga8, Pcdhga9, Pcdhgb1, Pcdhgb2, Pcdhgb4, Pcdhgc3, Pcdhgc4,
Pced1b, Pcgf2, Pcgf3, Pcgf5, Pcid2, Pcif1, Pclaf, Pcm1, Pcmt1, Pcmtd1, Pcmtd2, Pcna, Pcnp, Pcnt, Pcnx1, Pcnx2, Pcnx3, Pcnx4, Pcolce, Pcolce2, Pcsk2, Pcsk4, Pcsk5, Pcsk6, Pcsk7,
Pcx, Pcyox1, Pcyox1l, Pcyt1a, Pcyt1b, Pcyt2, Pdap1, Pdcd10, Pdcd2l, Pdcd4, Pdcd5, Pdcd6, Pdcd7, Pdcl, Pdcl3, Pde10a, Pde11a, Pde12, Pde1a, Pde1b, Pde1c, Pde3b, Pde4a, Pde4b, Pde4c,
Pde4d, Pde5a, Pde6b, Pde6d, Pde7a, Pde7b, Pde8a, Pde9a, Pdgfa, Pdgfc, Pdgfd, Pdgfra, Pdgfrb, Pdhb, Pdia3, Pdia5, Pdia6, Pdik1l, Pdk2, Pdk4, Pdlim1, Pdlim2, Pdlim7, Pdp2, Pdpk1,
Pdpn, Pdpr, Pdrg1, Pds5a, Pds5b, Pdss1, Pdss2, Pdxdc1, Pdxk, Pdxp, Pdzd2, Pdzd7, Pdzd8, Pdzd9, Pdzrn3, Pea15a, Peak1, Pear1, Pebp1, Pecam1, Pecr, Peds1, Pef1, Peg10, Peg12,
Peli1, Peli2, Peli3, Pelo, Pelp1, Pemt, Penk, Pepd, Pepf, Per1, Per2, Perm1, Perp, Pes1, Pet100, Pet117, Pex1, Pex10, Pex11a, Pex11g, Pex12, Pex13, Pex19, Pex26, Pex3,
Pex5, Pex5l, Pex6, Pfas, Pfdn1, Pfdn2, Pfdn4, Pfdn5, Pfdn6, Pfkfb2, Pfkfb3, Pfkm, Pfkp, Pfn1, Pfn2, Pfn4, Pgam1, Pgam5, Pgap1, Pgap2, Pgap3, Pgbd5, Pgd, Pgghg, Pgk1,
Pgm2l1, Pgm3, Pgp, Pgpep1, Phactr1, Phactr2, Phactr4, Phax, Phb1, Phb2, Phc2, Phc3, Pheta2, Phf10, Phf12, Phf13, Phf14, Phf19, Phf20l1, Phf21a, Phf21b, Phf23, Phf24, Phf3, Phf5a,
Phf6, Phf7, Phf8, Phgdh, Phip, Phka1, Phka2, Phkb, Phkg1, Phkg2, Phldb1, Phldb2, Phlpp1, Phlpp2, Phospho1, Phospho2, Phpt1, Phrf1, Phtf1, Phtf2, Phyhd1, Phyhipl, Phykpl, Pi4k2a, Pi4k2b,
Pias1, Pias2, Pias3, Picalm, Pick1, Pid1, Piezo1, Piezo2, Pif1, Pigb, Pigc, Pigg, Pigk, Pigl, Pigm, Pigo, Pigp, Pigq, Pigs, Pigu, Pigv, Pigyl, Pigz, Pih1d1, Pih1d2,
Pik3ap1, Pik3c3, Pik3ca, Pik3cb, Pik3ip1, Pik3r1, Pik3r2, Pik3r3, Pik3r4, Pik3r5, Pikfyve, Pim3, Pimreg, Pin1, Pin1rt1, Pin4, Pink1, Pinlyp, Pinx1, Pip4k2a, Pip4k2b, Pip4k2c, Pip4p1, Pip4p2, Pip5k1a,
Pip5k1c, Pip5kl1, Pipox, Pisd, Pithd1, Pitpna, Pitpnb, Pitpnc1, Pitpnm1, Pitpnm2, Pitpnm3, Pitrm1, Pitx3, Piwil4, Pja2, Pkd1, Pkd1l1, Pkd1l2, Pkd2l2, Pkdcc, Pkhd1l1, Pkia, Pkib, Pkig, Pkm,
Pkmyt1, Pkn1, Pkn3, Pknox1, Pknox2, Pkp2, Pkp4, Pla2g12a, Pla2g15, Pla2g2c, Pla2g3, Pla2g4a, Pla2g6, Pla2g7, Plac1, Plac8, Plag1, Plagl1, Plagl2, Plat, Plau, Plaur, Plb1, Plbd2, Plcb1,
Plcb2, Plcb3, Plcb4, Plcd1, Plcd3, Plcd4, Plce1, Plch1, Plch2, Plcl2, Plcxd2, Pld1, Pld2, Pld3, Pld6, Plec, Plek, Plekha1, Plekha2, Plekha4, Plekha5, Plekha6, Plekha8, Plekhb1, Plekhf1,
Plekhf2, Plekhg1, Plekhg2, Plekhg4, Plekhg5, Plekhh2, Plekhh3, Plekhm2, Plekhm3, Plekho2, Plekhs1, Plgrkt, Plin2, Plin3, Plin4, Plk1, Plk2, Plk3, Plk5, Plod2, Plod3, Plp2, Plpbp, Plpp4, Plpp5,
Plpp6, Plppr2, Plrg1, Pls1, Pls3, Plscr1, Plscr3, Pltp, Plxdc2, Plxna1, Plxna4, Plxnb1, Plxnc1, Plxnd1, Pmepa1, Pml, Pmm2, Pmp22, Pmpcb, Pms1, Pms2, Pmvk, Pnisr, Pnkd, Pnkp,
Pnma8b, Pnn, Pno1, Pnp, Pnp2, Pnpla1, Pnpla2, Pnpla3, Pnpla6, Pnpla7, Pnpla8, Pnpo, Pnpt1, Pnrc1, Pnrc2, Poc1a, Poc1b, Poc5, Podnl1, Podxl, Podxl2, Pofut1, Pofut2, Pofut4, Pogk,
Poglut2, Pogz, Pola2, Polb, Pold3, Pold4, Poldip2, Poldip3, Pole2, Pole3, Pole4, Polg, Polg2, Polh, Poli, Polk, Polm, Poln, Polq, Polr1a, Polr1b, Polr1d, Polr1e, Polr1f, Polr1g,
Polr1h, Polr1has, Polr2a, Polr2b, Polr2c, Polr2e, Polr2g, Polr2h, Polr2i, Polr2j, Polr2k, Polr2l, Polr2m, Polr3a, Polr3b, Polr3c, Polr3d, Polr3e, Polr3f, Polr3g, Polr3gl, Polr3h, Polr3k, Polrmt, Pom121,
Pomgnt1, Pomp, Pomt1, Pomt2, Pon2, Pop4, Pop5, Pop7, Popdc2, Por, Postn, Pot1b, Pou2af3, Pou2f1, Pou2f2, Pou3f2, Pou4f1, Pou6f1, Ppa1, Ppa2, Ppan, Ppara, Ppard, Ppargc1a, Ppargc1b,
Ppat, Ppcs, Ppdpf, Ppfia1, Ppfia3, Ppfia4, Ppfibp1, Pphln1, Ppia, Ppib, Ppid, Ppie, Ppif, Ppig, Ppih, Ppil1, Ppil3, Ppil4, Ppil6, Ppip5k2, Ppm1a, Ppm1b, Ppm1d, Ppm1e, Ppm1g,
Ppm1h, Ppm1j, Ppm1k, Ppm1l, Ppm1m, Ppme1, Ppox, Ppp1ca, Ppp1cb, Ppp1cc, Ppp1r10, Ppp1r11, Ppp1r12a, Ppp1r12b, Ppp1r12c, Ppp1r13b, Ppp1r13l, Ppp1r14b, Ppp1r14c, Ppp1r15a, Ppp1r15b, Ppp1r18, Ppp1r1a, Ppp1r1b, Ppp1r2,
Ppp1r21, Ppp1r26, Ppp1r37, Ppp1r3c, Ppp1r3d, Ppp1r3e, Ppp1r7, Ppp1r8, Ppp1r9a, Ppp1r9b, Ppp2ca, Ppp2cb, Ppp2r1a, Ppp2r1b, Ppp2r2a, Ppp2r2b, Ppp2r2d, Ppp2r3a, Ppp2r3d, Ppp2r5a, Ppp2r5b, Ppp2r5e, Ppp3ca, Ppp3cc, Ppp3r1,
Ppp4r1, Ppp4r2, Ppp4r3a, Ppp4r3b, Ppp4r4, Ppp6c, Ppp6r1, Ppp6r3, Pprc1, Ppt1, Pptc7, Ppwd1, Pqbp1, Pradc1, Prag1, Pramel1, Pramel12, Prc1, Prcc, Prcd, Prcp, Prdm1, Prdm10, Prdm11, Prdm15,
Prdm2, Prdm4, Prdm5, Prdm8, Prdm9, Prdx1, Prdx2, Prdx5, Prdx6, Preb, Prelid3b, Prelp, Prepl, Prex1, Prex2, Prg4, Prickle1, Prickle2, Prickle4, Prim2, Primpol, Prkaa1, Prkaa2, Prkab1, Prkab2,
Prkaca, Prkacb, Prkag1, Prkag2, Prkar1a, Prkar1b, Prkar2a, Prkar2b, Prkca, Prkcb, Prkce, Prkcq, Prkcsh, Prkd3, Prkdc, Prkg2, Prkn, Prkrip1, Prkx, Prl2c2, Prl2c3, Prl3c1, Prl6a1, Prmt2, Prmt3,
Prmt5, Prmt6, Prmt7, Procr, Prodh, Prodh2, Prorp, Prorsd1, Pros1, Proser1, Proser2, Proser3, Prox1, Prpf18, Prpf19, Prpf31, Prpf38b, Prpf39, Prpf4, Prpf40a, Prpf40b, Prpf4b, Prpf6, Prpf8, Prps1,
Prps2, Prpsap1, Prpsap2, Prr11, Prr12, Prr13, Prr14, Prr14l, Prr18, Prr3, Prr5, Prr5l, Prrc1, Prrc2a, Prrc2b, Prrc2c, Prrg2, Prrt1b, Prrt4, Prrx2, Prss16, Prss23, Prss27, Prss32, Prss35,
Prss36, Prss46, Prss48, Prss51, Prss56, Prtn3, Prune2, Prx, Prxl2a, Prxl2b, Prxl2c, Psat1, Psd3, Psen1, Psen2, Psenen, Psg16, Psip1, Pskh1, Psma1, Psma2, Psma4, Psma5, Psma6, Psma7,
Psmb1, Psmb2, Psmb3, Psmb4, Psmb5, Psmb6, Psmb7, Psmb9, Psmc1, Psmc2, Psmc3, Psmc3ip, Psmc4, Psmc6, Psmd1, Psmd10, Psmd11, Psmd12, Psmd13, Psmd2, Psmd3, Psmd4, Psmd5, Psmd6, Psmd7,
Psmd8, Psmd9, Psme1, Psme2, Psme3, Psme4, Psmf1, Psmg2, Psmg3, Psmg4, Pspc1, Psph, Pstk, Pstpip1, Pstpip2, Ptbp1, Ptbp3, Ptcd1, Ptcd2, Ptcd3, Ptch1, Ptch2, Ptchd4, Ptcra, Ptdss1,
Ptdss2, Pten, Ptger4, Ptges, Ptges2, Ptgfr, Ptgfrn, Ptgir, Ptgis, Ptgr2, Ptgr3, Ptk2, Ptk2b, Ptk7, Ptma, Ptn, Ptov1, Ptp4a1, Ptpa, Ptpn12, Ptpn13, Ptpn14, Ptpn18, Ptpn2, Ptpn21
